# egf

Organism: Homo sapiens
Source: Harmonizome dataset GeneRIF Biological Term Annotations
Set type: biological term
Association: gene-biological term associations from literature-supported statements describing functions of genes
Measurement: association by literature curation

Genes (344):
PLCG1, SHH, PMEPA1, IGF2, CCL3, CEP68, MAPK3, TGM2, EPCAM, TRPC4, ATIC, DHX9, ANO1, CAMP, GLS, GALNT2, HAS2, VCAN, ACTN4, L1CAM, RAB31, LAMA5, PTGFR, NEDD4L, MAPK8,
TGFBR2, PRKCD, NTRK2, E2F1, AURKA, TOP2B, SEMA3A, BID, TP53, IL6, DLC1, PTPN23, FBN1, SLC22A6, MYH10, SLC9A8, PLSCR1, DYRK1A, PROC, SHOC2, RHOB, FGF1, AGTR1, NFKBIA, BMX,
BCAR3, CX3CL1, OCLN, NAT2, AR, AGTR2, ITGB1, IGF1, DNAH12, CXCR4, ELK1, GJA1, CAMK2A, ITGA2B, GDF15, KRT7, HDAC6, TGFB2, SYK, CKAP4, CEBPD, FGF4, PLD1, FAS, TBC1D4,
CCND1, EGFR, EPHB2, SP1, BTC, EDNRB, SEC61B, PIK3CG, GNL3, CKS1B, THBD, HGF, AKR1B1, REST, SH3KBP1, MMP9, SOS1, TP63, HBEGF, MAP2K1, EPAS1, AP2B1, PRKCG, FLT1, MUC1,
ERBB2, GCNT1, SSTR1, GDF2, GSN, NGF, MAPK1, NRAS, VPS37A, PIK3CA, DSG2, RAC1, HMCN1, SCAMP3, CCDC50, AHR, MUC5AC, CCL15, PRKCE, AREG, SERPINE1, PPARD, TFRC, CDC42, GAB2,
CLDN2, CREB1, CAV1, KHDRBS1, CERT1, S100A10, NME2, MTOR, RFFL, GHRH, MIR27B, TNS4, SLC12A7, GAB1, TOM1L1, CC2D1A, PLAUR, SRC, RAB5A, GRK2, ERBB3, PIK3R3, STAT3, PLD2, JUN,
PDK1, CD82, EFEMP1, ITGB3, GJA5, CXCL8, GNRH2, PTPN21, WIF1, CEBPB, ATP6AP2, LCK, RNF111, GFER, IL1B, ADAM10, TNF, ANKS1A, AKTIP, SNX15, ARAF, ADORA1, CDC25C, EDIL3, PAX2,
TNS3, IGFBP3, OLFM4, BRAF, MT-CO2, BAD, RPS6KB1, SNX5, SKP2, USP8, NFKB1, PTK2B, PTPRK, YBX1, NOS3, CHEK1, PDGFA, STIM1, GGA3, GNAI2, MCL1, SPP1, SOCS4, HGS, KRT19,
FLNA, FOXO1, ADRA1A, SFTPD, SMAD7, PRKG2, UBE2D2, KRT18, MMP7, F7, STAT5B, DLL1, LGALS3BP, EGR1, FRS3, TRPC1, KLK1, ADAM17, FGF2, PTHLH, PTEN, TEK, CCL4, MAP3K2, F3,
VPS28, STAT5A, NOS2, PDGFRA, PTGS2, FGFR1, SLC12A2, HMGB1, ANXA1, KL, DIO2, GCNT3, EPN1, BCL2L11, LRIG3, CDKN1B, CD44, MMP2, GPER1, SLC9A1, MKI67, ITGA2, ALDOA, TAL2, PARD3,
INPPL1, HIF1A, VEGFA, APPL1, VCAM1, SHC4, SPRY2, PGR, TNK2, SSTR5, ERRFI1, MMP14, DCN, IL18, FBXO31, PTK2, FOXM1, F2, SSTR2, MIR23B, SDC4, IBSP, IGF1R, BIRC5, SNF8,
ESR1, GSK3B, FOS, SNX1, CDH1, PDGFB, PCSK7, EREG, SLC1A5, CEACAM5, RAF1, MAP2K3, DACH1, CBL, NRG1, MAPK14, ERBB4, CCL2, IL4, CTSD, NOTCH1, LIMA1, DNM1, EPS15, MET,
AP2M1, JPT1, G6PC1, TGFB1, TGFA, VIPR1, BCL2, EEA1, TRPM6, SNAI1, EGF, KRT8, REG4, BAG1, NRP1, NCOA2, SPHK2, SCN9A, MTSS1, CD40LG, CDC42BPA, PRKD1, ADAM12, ZFP36, SCG2,
AKR1B10, PRKCZ, BTG2, YWHAQ, ZFYVE16, SNX3, TERT, AGT, LDLR, AKT1, ITGA5, ADRA2A, KRT14, RPS6KA3, PACSIN2, APP, ITGAV, DCBLD2, DLL4
